# acetylcholine-gated monoatomic cation-selective channel activity

Organism: Drosophila melanogaster
Source: Gene Ontology annotations
Aspect: molecular function
Evidence codes: IBA biological aspect of ancestor; IDA direct assay; IEA electronic annotation

Selectively enables the transmembrane transfer of a cation by a channel that opens upon binding acetylcholine.

Genes annotated directly (7):
- nAChRalpha7 (nicotinic Acetylcholine Receptor alpha7): enables, IDA PMID:22727315; IEA
- nAChRalpha6 (nicotinic Acetylcholine Receptor alpha6): contributes to, IDA PMID:19944756; IDA PMID:22727315; IBA | enables, IEA
- nAChRalpha1 (nicotinic Acetylcholine Receptor alpha1): contributes to, IDA PMID:10820216; IBA | enables, IEA
- nAChRalpha5 (nicotinic Acetylcholine Receptor alpha5): contributes to, IDA PMID:19944756; IBA | enables, IDA PMID:22727315; IEA
- nAChRalpha2 (nicotinic Acetylcholine Receptor alpha2): contributes to, IDA PMID:10820216; IDA PMID:18208544; IBA | enables, IEA
- nAChRalpha3 (nicotinic Acetylcholine Receptor alpha3): contributes to, IDA PMID:9681478; IBA | enables, IEA
- NtR (NtR): contributes to, IBA

Genes annotated directly: contributes to, IBA | enables, IEA (4):
- nAChRalpha4 (nicotinic Acetylcholine Receptor alpha4)
- nAChRbeta1 (nicotinic Acetylcholine Receptor beta1)
- nAChRbeta2 (nicotinic Acetylcholine Receptor beta2)
- nAChRbeta3 (nicotinic Acetylcholine Receptor beta3)

Identifier: GO:0022848
Synonyms: acetylcholine-activated cation-selective channel activity; acetylcholine-gated cation channel activity; ionotropic acetylcholine receptor activity; nAChR; nicotinergic acetylcholine receptor activity; nicotinic acetylcholine-activated cation-selective channel activity
Parent terms: is a excitatory extracellular ligand-gated monoatomic ion channel activity; is a postsynaptic neurotransmitter receptor activity; is a ligand-gated monoatomic cation channel activity; is a transmitter-gated monoatomic ion channel activity involved in regulation of postsynaptic membrane potential
